Organism: Caenorhabditis elegans
Source: Gene Ontology annotations
Aspect: biological process
Evidence codes: ISS sequence or structural similarity

Genes annotated directly (1):
- got-1.2: involved in, ISS

Further genes annotated to more specific terms (3):
- ddo-2 (D-aspartate oxidase 2)
- got-2.1
- got-2.2

GO term: aspartate metabolic process
The chemical reactions and pathways involving aspartate, the anion derived from aspartic acid, 2-aminobutanedioic acid.
Identifier: GO:0006531
Synonyms: aspartate metabolism
Parent terms: is a amino acid metabolic process; is a dicarboxylic acid metabolic process
Child terms with annotated genes: L-aspartate biosynthetic process (1); L-aspartate catabolic process (3)
